Organism: Mus musculus
Source: miEAA, GO Annotations indirect mature

microRNAs (10):
mmu-miR-149-5p mmu-miR-15a-5p mmu-miR-181a-5p mmu-miR-1948-3p mmu-miR-3064-5p mmu-miR-3085-3p mmu-miR-3087-3p mmu-miR-3470a mmu-miR-425-5p mmu-miR-568

microRNA set: negative regulation of protein localization (GO:1903828)
